Gene list: gate
Species: Homo sapiens
Database: Harmonizome dataset GeneRIF Biological Term Annotations
Set type: biological term
Association: gene-biological term associations from literature-supported statements describing functions of genes
Measurement: association by literature curation

Genes (51):
- ABCC1 (ATP binding cassette subfamily C member 1 (ABCC1 blood group))
- ACSL6 (acyl-CoA synthetase long chain family member 6)
- ADORA2A (adenosine A2a receptor)
- AKT1 (AKT serine/threonine kinase 1)
- ARL6 (ARF like GTPase 6)
- CALM2 (calmodulin 2)
- CFTR (CF transmembrane conductance regulator)
- CHRNA7 (cholinergic receptor nicotinic alpha 7 subunit)
- CLCN1 (chloride voltage-gated channel 1)
- CLCN2 (chloride voltage-gated channel 2)
- FFAR1 (free fatty acid receptor 1)
- GJA4 (gap junction protein alpha 4)
- GRIA2 (glutamate ionotropic receptor AMPA type subunit 2)
- HBA1 (hemoglobin subunit alpha 1)
- HBB (hemoglobin subunit beta)
- HCRTR1 (hypocretin receptor 1)
- HTR3B (5-hydroxytryptamine receptor 3B)
- HVCN1 (hydrogen voltage gated channel 1)
- KCNA5 (potassium voltage-gated channel subfamily A member 5)
- KCNB1 (potassium voltage-gated channel subfamily B member 1)
- KCND2 (potassium voltage-gated channel subfamily D member 2)
- KCNE1 (potassium voltage-gated channel subfamily E regulatory subunit 1)
- KCNH2 (potassium voltage-gated channel subfamily H member 2)
- KCNJ1 (potassium inwardly rectifying channel subfamily J member 1)
- KCNK4 (potassium two pore domain channel subfamily K member 4)
- KCNMA1 (potassium calcium-activated channel subfamily M alpha 1)
- KCNQ1 (potassium voltage-gated channel subfamily Q member 1)
- MTA1 (metastasis associated 1)
- NLGN1 (neuroligin 1)
- NPLOC4 (NPL4 homolog, ubiquitin recognition factor)
- OCLN (occludin)
- OLR1 (oxidized low density lipoprotein receptor 1)
- ORAI1 (ORAI calcium release-activated calcium modulator 1)
- PIK3CG (phosphatidylinositol-4,5-bisphosphate 3-kinase catalytic subunit gamma)
- POLK (DNA polymerase kappa)
- PSMD1 (proteasome 26S subunit, non-ATPase 1)
- PTGES (prostaglandin E synthase)
- PTGIS (prostaglandin I2 synthase)
- RAD21 (RAD21 cohesin complex component)
- REN (renin)
- SCN5A (sodium voltage-gated channel alpha subunit 5)
- SLC5A1 (solute carrier family 5 member 1)
- SLC6A1 (solute carrier family 6 member 1)
- SLC6A3 (solute carrier family 6 member 3)
- SLC8A1 (solute carrier family 8 member A1)
- SMC3 (structural maintenance of chromosomes 3)
- STIM1 (stromal interaction molecule 1)
- STING1 (stimulator of interferon response cGAMP interactor 1)
- TOP2A (DNA topoisomerase II alpha)
- TRPM2 (transient receptor potential cation channel subfamily M member 2)
- UFD1 (ubiquitin recognition factor in ER associated degradation 1)
